Organism: Mus musculus
Source: Gene Ontology annotations
Aspect: biological process
Evidence codes: IDA direct assay; IEA electronic annotation; IGI genetic interaction; IMP mutant phenotype; ISO sequence orthology; ISS sequence or structural similarity

Genes annotated directly (16):
- Card11 (caspase recruitment domain family, member 11): acts upstream of or within, IMP PMID:12867038
- Tbx21 (T-box 21): involved in, IMP PMID:21690296
- Braf (B-Raf proto-oncogene, serine/threonine kinase): acts upstream of or within, IMP PMID:18228248
- Crtam: involved in, IMP PMID:24687959
- Il15 (interleukin 15): acts upstream of or within, IMP PMID:10704459
- Prelid1 (PRELI domain containing 1): involved in, ISS; IEA; ISO
- Cyp26b1 (cytochrome P450, family 26, subfamily b, polypeptide 1): acts upstream of or within, IMP PMID:23991089
- Mettl3 (methyltransferase 3, N6-adenosine-methyltransferase complex catalytic subunit): involved in, IMP PMID:28792938
- Rag1 (recombination activating 1): acts upstream of or within, IGI with Slc46a2 PMID:18684012
- Ccr2 (C-C motif chemokine receptor 2): involved in, IMP PMID:28507030
- Duxbl1 (double homeobox B-like 1): acts upstream of or within, IDA PMID:17911620
- Abl1 (Abl proto-oncogene 1, non-receptor tyrosine kinase): involved in, IMP PMID:21690296
- Ada (adenosine deaminase): acts upstream of or within, IMP (occurs in thymus; regulates T cell differentiation) PMID:7670465
- Slc46a2 (solute carrier family 46, member 2): acts upstream of or within, IGI with Rag1 PMID:18684012
- Bcl6: involved in, IEA
- H2-Oa (histocompatibility 2, O region alpha locus): acts upstream of or within, IMP PMID:11069069

Further genes annotated to more specific terms (177):
4930438A08Rik Actb Actl6a Actl6b Adam8 Adrm1 Ambra1 Anxa1 Ap3b1 Ap3d1 Arid1a Arid2 Ascl2 Bad Bmp4 Brd2 Brd4 Brd7 Btn2a2 Carmil2 Cbfb Ccl19 Ccr7 Cd1d1 Cd27
Cd28 Cd44 Cd46 Cd69 Cd74 Cd83 Cdkn2a Clptm1 Ctla2a Ctla4 Cyld Dicer1 Drosha Dtx1 Dusp10 Egr3 Ep300 Erbb2 Fanca Fancd2 Fgl2 Foxj1 Foxn1 Foxo3 Foxp3
Gata3 Gimap3 Gimap5 Gli3 Gpr65 H2-Aa H2-DMa Hlx Hmgb1 Hsp90aa1 Hspb1 Ifnb1 Ihh Ikzf1 Il12a Il18 Il1rl2 Il2 Il23a Il27 Il2ra Il2rg Il36b Il4 Il4i1
Il4ra Il6 Il7 Il7r Irf1 Itpkb Jak3 Kat2a Kat5 Kcnk18 Klhl25 Lag3 Lao1 Lck Lef1 Lgals1 Lgals9 Loxl3 Malt1 Mdk Mir301 Mir326 Nckap1l Nfkbid Nfkbiz
Nkap Nlrp3 Nrarp Opa1 Pbrm1 Pck1 Pf4 Phf10 Pik3r6 Pnp Prdm1 Prdx2 Prkcz Ptpn2 Ptprc Rag2 Rara Rasgrp1 Rc3h1 Rc3h2 Rhoa Rhoh Ripk2 Rorc Runx1
Runx3 Sart1 Sash3 Sh2b3 Sh3rf1 Shb Shh Skint1 Slc4a2 Smad7 Smarca2 Smarca4 Smarcb1 Smarcc1 Smarcc2 Smarcd1 Smarcd2 Smarcd3 Smarce1 Socs1 Socs5 Sos1 Sos2 Sox12 Sox13
Sox4 Stat5a Stat5b Syk Tcf7 Tespa1 Tgfb1 Tgfbr2 Tmem131l Tnfsf18 Tnfsf4 Tnfsf9 Tox Vnn1 Vsir Xbp1 Zap70 Zbtb1 Zbtb7b Zc3h12a Zc3h8 Zeb1 Zfp35 Zfp608 Zfp609
Zfp683 Zmiz1

GO term: regulation of T cell differentiation
Any process that modulates the frequency, rate or extent of T cell differentiation.
Identifier: GO:0045580
Synonyms: regulation of T lymphocyte differentiation; regulation of T-cell differentiation; regulation of T-lymphocyte differentiation
Parent terms: is a regulation of lymphocyte differentiation; is a regulation of T cell activation
Regulates: regulates T cell differentiation
Child terms with annotated genes: regulation of T cell differentiation in thymus (29); regulation of extrathymic T cell differentiation (2); regulation of memory T cell differentiation (6); negative regulation of T cell differentiation (55); positive regulation of T cell differentiation (126); regulation of cytotoxic T cell differentiation (3); regulation of gamma-delta T cell differentiation (14); regulation of regulatory T cell differentiation (39); regulation of alpha-beta T cell differentiation (81); regulation of pro-T cell differentiation (1)
